# embryonic/larval tracheal transverse connective 5

Organism: Drosophila melanogaster
Source: Alliance of Genome Resources curated wild-type expression

Any embryonic/larval tracheal transverse connective (FBbt:00000254) that is part of some tracheal metamere 5 (FBbt:00005030).

Genes expressed here (1):
- bnl (branchless): (third instar larval stage, in situ reporter) PMID:28502613

Identifier: FBbt:00000259
Synonyms: TC5
Parent terms: is a embryonic/larval tracheal transverse connective; part of tracheal metamere 5
